Organism: Homo sapiens
Source: Enrichr library Azimuth Cell Types 2021
Set type: marker genes of a cell type
Resource: https://azimuth.hubmapconsortium.org/

Genes (10):
- CD8A (CD8 subunit alpha)
- HCST (hematopoietic cell signal transducer)
- CTSW (cathepsin W)
- CD3E (CD3 epsilon subunit of T-cell receptor complex)
- TMSB10 (thymosin beta 10)
- CD3D (CD3 delta subunit of T-cell receptor complex)
- TRAC (T cell receptor alpha constant)
- CD8B (CD8 subunit beta)
- LINC02446 (long independently transcribed non-coding RNA 2446)
- CD3G (CD3 gamma subunit of T-cell receptor complex)

Gene list: CD8+ T Cell CL0000625
